GO term: regulation of protein kinase activity
Species: Gallus gallus
Database: Gene Ontology annotations
Description: Any process that modulates the frequency, rate or extent of protein kinase activity.
Identifier: GO:0045859
Parent terms: is a regulation of protein phosphorylation; is a regulation of kinase activity
Child terms with annotated genes: negative regulation of protein kinase activity (6); positive regulation of protein kinase activity (9); regulation of protein tyrosine kinase activity (2); regulation of protein serine/threonine kinase activity (6)
Aspect: biological process
Evidence codes: ISS sequence or structural similarity

Genes annotated directly (1):
- SLC9A3R1 (SLC9A3 regulator 1): involved in, ISS

Further genes annotated to more specific terms (15):
HSPB1, CDC42, PDCD4, TGFB2, SDC4, PTPRJ, FZD4, JAK2, CHP1, THY1, AIDA, TENM1, PTK2, STRADA, STK11
